Disease: Congenital musculoskeletal anomalies
Species: Homo sapiens
Database: DisGeNET, curated associations
UMLS: C0151491
Class: Congenital Abnormality

Associated genes (6):
- ABL1 (ABL proto-oncogene 1, non-receptor tyrosine kinase): score 0.30; CTD; 1 papers
- FOXC2 (forkhead box C2): score 0.30; CTD; 1 papers
- RARG (retinoic acid receptor gamma): score 0.30; CTD; 1 papers
- SKI (SKI proto-oncogene): score 0.30; CTD; 1 papers
- TGFB2 (transforming growth factor beta 2): score 0.30; CTD; 1 papers
- TMCO1 (transmembrane and coiled-coil domains 1): score 0.30; CTD; 1 papers
